Organism: Mus musculus
Source: MouseCyc, ConsensusPathDB

Genes (19):
Gpat4, Plppr2, Dgat1, Agpat3, Lpcat4, Plpp1, Plpp3, Lclat1, Plppr4, Gpam, Gpat3, Agpat1, Gpat2, Agpat4, Dgat2, Agpat2, Agpat5, Plpp2, Plppr3

Pathway: triacylglycerol biosynthesis
